# Zinc fingers FYVE-type (ZFYVE)

Organism: Homo sapiens
Source: HGNC gene groups

The FYVE zinc finger is named after four proteins that it has been found in: Fab1, YOTB/ZK632.12, Vac1, and EEA1. The FYVE finger has been shown to bind two zinc ions. The FYVE finger has eight potential zinc coordinating cysteine positions. Many members of this family also include two histidines in a motif R+HHC+XCG, where + represents a charged residue and X any residue. FYVE-type domains are divided into two known classes: FYVE domains that specifically bind to phosphatidylinositol 3-phosphate in lipid bilayers and FYVE-related domains of undetermined function.

Members (31):
FGD6, ANKFY1, RUFY1, MTMR3, FGD5, PLEKHF1, EEA1, ZFYVE1, HGS, FGD1, PIKFYVE, ZFYVE27, RUFY3, ZFYVE28, WDFY3, ZFYVE21, ZFYVE26, ZFYVE9, FYCO1, FGD3, ZFYVE19, RBSN, PLEKHF2, MTMR4, WDFY2,
FGD4, RUFY2, RUFY4, WDFY1, ZFYVE16, FGD2

Identifier: HGNC group 81
Parent terms: subgroup of Zinc fingers
